Organism: Homo sapiens
Source: Harmonizome dataset Pathway Commons Protein-Protein Interactions
Set type: interacting protein
Association: protein-protein associations from low-throughput or high-throughput protein-protein interaction data
Measurement: association by data aggregation

Genes (904):
PPM1B, ATR, EIF4A1, HSPA6, PRKAR2A, IRF9, TSR2, RPS6KA4, PPP2R1B, CANX, TGM3, NFKB1, POLR2E, XPO7, KRT76, RPS16, RO60, CKAP4, TAOK1, MTPN, SRSF10, USO1, ITPK1, KRT35, FGD3,
SEC31A, SNX15, KLC4, SNX17, HNRNPH1, CPLX1, TTC19, SNAPIN, CASK, FNBP1L, FAU, ATP6V1A, SNRNP200, RPTN, DHX36, RAB13, SNF8, RAB5B, SNAP29, KHSRP, STXBP2, DSG1, ERBIN, BLOC1S1, SCAMP3,
VPS39, KRT31, HSPH1, NAP1L1, ATP6V1D, RPL23, STIP1, DPF2, NUP210, TSC1, PHLDA2, EEF1B2, DDX1, TAF15, SYK, WASHC4, CUL3, SNRPF, CCT7, SEC23A, UBA5, PPP1CA, EXOC4, TRIM45, DDX21,
KRT24, CAD, ARL8B, WLS, RPS19, NAPG, RPL24, SNX1, LANCL1, ACSF2, AP3M1, ACAP2, BCAP31, PHGDH, DDX3X, ATG16L1, AGL, PPP2R2A, MYO6, RAP1A, FIG4, NUDT21, PRDX6, DYNC1LI1, MCCC2,
ILF3, TMEM160, MAPK14, RPS23, LRBA, TELO2, SEPTIN9, TTI1, TRAPPC4, NSF, HNRNPUL1, PDXK, STXBP3, RPS3, DSP, RSU1, RPL14, ARL6IP1, CDIPT, DOCK1, RIN1, DTNBP1, PLA2G4A, HEXA, YAE1,
EPHB2, PLEKHA1, SHD, TMC1, GAPDH, TCP1, ARAP3, MTOR, NCBP1, NOM1, ARFGEF2, RPL11, HNRNPH3, CLTC, UNC93B1, WDR77, YWHAZ, RPL7A, SELENBP1, VPS28, MAD2L1, VTA1, OSBP, SERPINH1, LIN7A,
EIF2AK2, COPE, ARCN1, TSLIG3A, PTP4A1, SEPTIN11, RPS7, PPP1CC, S100A9, TBC1D15, HNRNPL, ENO2, HSPA8, ATG4B, SRSF7, ARHGAP1, ARHGEF26, YIF1A, SIGMAR1, MAP1B, GOLIM4, YKT6, SMC4, GOPC, H1-10,
GPC6, EXOSC3, XRN2, SNX9, ILK, PSEN1, TSG101, ARHGEF1, TIAL1, CPSF6, HOOK1, GOLPH3, GLB1, STAT6, RPL28, SLC30A9, IMPDH2, GNAQ, MIF, OSBPL3, KARS1, ACTBL2, CLCN7, PKP1, TUBA1C,
CAPZB, HNRNPA3, SCAMP1, RPS6KA5, PIK3R1, SNRPC, MON2, STOML2, LYN, PIK3R4, SEL1L, SPC25, PMF1, RPS11, TUFM, EEF1G, PRKAA1, RAB35, HNRNPAB, IPO5, RPL4, GNA11, CKAP5, SSBP1, APPL2,
KRT75, TBC1D4, MAP2K2, RPS8, GADD45GIP1, VPS16, VAPA, IRGQ, RPL8, MOV10, TNFAIP8, CDC42SE2, RPL31, TBC1D1, SMARCC1, CSNK2A2, RRAS, RHOT2, RFC1, GAPVD1, VAMP3, PTBP1, CCT6A, PTPN1, TMED1,
BAIAP2, ZWILCH, KEAP1, SNRPG, SMARCA4, GTPBP4, RPL10L, LRRC15, KLC1, RAP2B, HSD17B10, SNRNP27, KRT10, STX3, AP2B1, GRTP1, ERLIN2, DGKQ, RPS6, GOLT1B, HAUS1, FTO, TAP1, SH3GL2, PRMT1,
SNAP23, LIN7C, SEC61G, UBC, BLOC1S2, PLEK2, KRT77, AP3D1, VRK1, RRAS2, URGCP, NIPSNAP2, SRSF11, RAB21, PAIP2, PLOD3, CDK1, STAM, TUBGCP2, DDX24, COG4, USP9X, EGFR, SNRPB, SCARB2,
HGS, SNX5, PDZD8, HYOU1, YWHAE, XRCC5, EXPH5, NEDD1, GPRC5A, RANGAP1, AP2A1, MOB1B, PRPF6, SYNCRIP, SNX13, EXOC2, CCT3, RPLP1, WDR62, MYBBP1A, RPL21, CUX1, SEC61A1, VPS26A, LAMP1,
TUBB1, KRT14, ACTA2, C18orf32, KYAT3, SNX27, OSBPL8, PTK2, HNRNPF, ATG3, HSPB1, ARHGAP18, GPI, VPS51, CAB39, HSPA4, CKB, SDHA, RPS25, EHD1, RIC8A, RAB2A, PPP3CB, SNRPD3, RAB20,
RPS5, SEC23B, ECSIT, KNTC1, PFN1, DDX17, RPL34, TXN, NEU1, SNX8, DOK7, ZW10, TAOK3, MATR3, RAB9A, TBC1D2B, RTCB, MAPKAPK2, RPL5, H2BC13, HNRNPC, RPL22, GOSR1, RBM4B, CSNK1D,
COG5, CARM1, DUT, RPL13A, PWP1, CDK5, LAMTOR3, VPS33A, TRAPPC3, CALM1, NPM1, NAPA, RAB7A, STEAP3, ADRM1, NEK9, H2AC4, THOC6, PDCD6, PDS5A, RPL15, SNX6, RTRAF, GRWD1, NAP1L4,
RPS20, SNX7, SMAD2, VPS36, RANBP6, ARFGEF1, ARHGEF10L, TRIM28, KRT2, U2AF1, TRAP1, AP3B1, PURA, RPL6, HNRNPM, RAB43, ARHGEF2, GPLD1, RPS9, DNM1L, HLA-B, COPB2, GALC, PRDX1, CHTOP,
RHOF, RPL30, VPS35, ARHGAP8, SKP1, FTSJ3, VSIG8, AGK, NUDC, PLOD1, FLG2, TFG, STX7, VPS37B, EEF2, SCYL1, HADHA, LAMP2, BCL2L2-PABPN1, NAAA, RPS17, H1-2, TGFBRAP1, RPS2, PDIA3,
KRT71, MAP2K3, TJP2, LEMD3, XPOT, PAICS, HNRNPR, SNRPD1, KRT33B, TGM1, G3BP2, DAP3, DYNLRB1, LGALS3BP, H4C6, HSPA1B, ANXA9, ACAT1, KRT85, SCAMP2, EEF1A2, CISD2, AGO2, RALA, SRSF2,
WDR5, GTPBP1, DDX5, HNRNPDL, PLIN3, SNX2, SNX4, COG3, HNRNPA2B1, KRT16, G3BP1, YBX3, PRDX3, RPLP0, RPS13, REPS1, PICK1, STRAP, RPS6KA3, KRT6C, ATP6V1H, RPS18, ARFRP1, SNX12, MAPK3,
SGK3, PLEKHF2, DHX30, MVB12A, ERGIC1, IGF2BP3, VPS52, WBP2, EXOC1, AZGP1, PDCD4, SQSTM1, STAT5B, ANKFY1, GBF1, CDSN, VPS33B, SCFD2, AP2A2, RAB18, PACS1, NIBAN2, RUFY1, KRT13, RPS10,
GDI2, RPL7, RPL12, HSPA4L, HNRNPH2, PTPN9, ANAPC7, SH3GLB1, RPL35A, FERMT1, WASHC5, STAT3, HNRNPD, SH3BP1, RMND1, CLPB, STAT1, NUCLEOLIN, PCMT1, U2AF2, RPLP2, RPL3, HAX1, DNAJA1, CDK11A,
EPB41L2, P4HB, PUF60, SNRNP70, RHOT1, STARD7, HAUS3, PHLDA3, COPB1, STBD1, HEXB, RPL23A, AP2M1, HSPD1, SNRPD2, HSP90AA2P, EXOC3, RPS24, TBC1D17, TUT4, TNRC6B, RAC1, FGD4, PRDX4, PABPN1,
IGF2BP1, NF1, PRKAG1, ZNF638, RBMXL2, RFC4, TRAPPC5, UNC80, TARDBP, YBX1, STRBP, PEBP1, SACM1L, NIPSNAP1, TAP2, DGAT2L7P, TM9SF1, SSR4, RINT1, RABL2A, ILF2, RBM28, HSPA9, STK39, ATG7,
ARL2, PLRG1, GABARAP, ATP5F1B, MDH2, HTT, SEC24C, SYNJ2BP, MAPK8, DYNC1LI2, PITPNA, SRSF1, LUC7L2, TBC1D9B, RRP1, SPTBN1, VPS45, GOLPH3L, PYGL, AAMP, STX18, RHEB, ALDH3A2, ABR, HADHB,
GOSR2, DAZAP1, GFAP, DCTN2, DUSP3, LSG1, KRT3, RPL13, RALB, SMC1A, KIF5B, EEF1A1, ROCK1, CDC5L, DYNLL1, TBC1D10B, ATP5F1A, ELAVL1, ELMO3, SERBP1, SMC3, TAF1, BLOC1S4, TRA2A, SNRPE,
DHX15, ATP6V1E1, KIF11, MVP, OSBPL11, HSPE1, HNRNPU, EXOC5, DOK1, FLII, EHD4, VAPB, SFPQ, HNRNPA0, KRT5, STX5, USE1, RANBP1, ARL15, SEPTIN8, CALR, TOP1, PRPF38B, RANBP2, PRKAB1,
RB1, SDF4, HIP1R, TNK1, JAK1, RCBTB1, GOLGA7, ZFPL1, TUBB4B, RAB5A, RAE1, DLST, TXLNA, RAB1B, DHX9, PABPC1, TTBK2, HSPA1L, IST1, RPL27, RAB3GAP2, EXOC7, RFC2, TUBB, VIM,
PHB2, HNRNPA1, ATP6V1G2, VASP, EWSR1, HSP90AB1, SNTB2, RPS15A, AHSA1, CHMP6, SRSF4, VAC14, SEPTIN7, AGO1, TUBA4A, MAP2K4, PGAM5, STK38, RPL10, WDFY1, SEC22B, HACD3, KLC2, KRT6B, GABARAPL2,
PPIA, RPL36, HSP90B1, SMARCC2, VPS25, PRPH, OXSR1, DOP1B, NF2, MOSPD2, RSL1D1, CTSA, RHOA, CDC23, AAK1, PDIA6, GLB1L, NCSTN, VPS18, CSTA, NAGLU, EBNA1BP2, UBA52, TIA1, HSP90AA1,
DNAJC10, CDC42BPB, FUS, SRSF5, SPTAN1, EXOC8, PRDX2, SLC25A3, WDFY3, CIB1, ENO1, HIP1, SEPTIN2, PPT1, PKM, SNX14, NUP88, EFTUD2, SH2D3A, PRPF19, SEC61B, CTPS1, BNIP1, PRKCI, ARG1,
PRKDC, DSG4, MYOF, ERBB3, JUP, ARAF, STX4, STAT5A, RAB25, NEK6, C1QBP, ATP6V1B2, KRT80, CHP1, RAB1A, SMARCB1, VPS11, MAP1S, CLN5, RPS4X, SSB, PACSIN2, GSTP1, PTPN6, CLASP2,
WASH2P, TLN1, DOCK5, ATP6V1C2, STX12, ALB, KRT78, GUCY2F, PTK2B, RBM34, XRCC6, COPZ1, RBBP4, RPL10A, CCT2, ANK2, NOC3L, NKIRAS2, SRSF3, LYAR, ATP6V0C, PCTP, PSAP, ARHGAP17, CHEK1,
PCYOX1, KRT1, MARS1, ALYREF, PITPNM1, AP3S1, RAB8A, RPL19, RCN2, ABI1, MPP2, SNX3, CDC42BPG, PHB1, HSPA7, ACTB, XPO4, KRT9, SFT2D2, SERPINB3, EPB41L5, SLC25A5, TAGLN2, RAB11FIP5, KRT6A,
ANXA6, AP1S1, RPL18, CLTCL1, TRIM21, SEPTIN10, MCM2, LARP1, MAPK13, EPRS1, SF3B4, KRT82, SMAD4, RHOG, MAPK1, BIN1, GBA1, HNRNPK, RBM39, SH3GLB2, RPS6KA1, NRAS, NBR1, DYNC1I2, GARS1,
HSPA5, VPS29, RBX1, ERGIC2, CDC42, SNRPA, SCAMP4, PSPC1, ARF6, DIAPH1, NEDD4, GTF3C3, RAP1GDS1, EXOC6, ARL5A, PLD2, H2BC21, NCAPG, CLTA, STX17, PFN2, NOP2, NUDT1, PDS5B, HOOK2,
PABPC4, KHDRBS1, PPP2R1A, GSK3B

Gene list: GM2A
GM2 ganglioside activator. This gene encodes a small glycolipid transport protein which acts as a substrate specific co-factor for the lysosomal enzyme beta-hexosaminidase A. Beta-hexosaminidase A, together with GM2 ganglioside activator, catalyzes the degradation of the ganglioside GM2, and other molecules containing terminal N-acetyl hexosamines. Mutations in this gene result in GM2-gangliosidosis type AB or the AB variant of Tay-Sachs disease. Alternative splicing results in multiple transcript variants. [provided by RefSeq, Nov 2009] (NCBI Entrez Gene Database, 2760)
Link: http://www.ncbi.nlm.nih.gov/gene/2760
